Organism: Homo sapiens
Source: miEAA, NPInter mature

microRNAs (24):
hsa-miR-1236-3p, hsa-miR-1244, hsa-miR-126-3p, hsa-miR-1323, hsa-miR-302a-3p, hsa-miR-302b-3p, hsa-miR-302c-3p, hsa-miR-302d-3p, hsa-miR-302e, hsa-miR-3143, hsa-miR-372-3p, hsa-miR-373-3p, hsa-miR-493-3p, hsa-miR-517-5p, hsa-miR-520a-3p, hsa-miR-520b-3p, hsa-miR-520c-3p, hsa-miR-520d-3p, hsa-miR-520e-3p, hsa-miR-520f-3p, hsa-miR-548u, hsa-miR-556-3p, hsa-miR-579-3p, hsa-miR-936

microRNA set: DTWD2
